Transcription factor: HES6 (hes family bHLH transcription factor 6)
Species: Homo sapiens
Database: ChEA3 tissue library, endocrine glands
Content: genes co-expressed with the factor in samples of this tissue

Co-expressed genes (300):
CACNG4, ENTPD2, TNFRSF21, SELL, BHLHE22, EEFSEC, KRT18P41, LSR, MELTF, CAPG, AC004381.6, SLC17A5, MPP2, FUCA2, CAPNS1, GDA, GPRIN2, GTF2H4, VAX2, AKR1C3, ZNF575, FGF19, CH507-145C22.2, HMCES, PPP1R11,
RETREG2, PLP1, EPGN, PRR36, LINGO1, TGFBR3L, ZNF408, WBP2, ELOVL2, PKP3, KL, DUX4L27, SMIM29, DNAJB2, ASB12, PRKAR1B, MT-ATP8, PIK3C2G, COL26A1, ENHO, SIGIRR, SPOCK3, EPHA7, ROM1, THRA,
CA11, PLEKHN1, SLC25A23, LRPAP1, HABP4, CBX6, NAA20, MYO1D, SEPTIN3, ZBTB22, RP11-432I13.5, SPRYD3, ZNF784, RTKN, DOK4, DBI, MAPK13, C20orf202, BORCS6, PLAT, CD151, ZNF768, SMARCB1, TICAM1, NHLRC1,
DKK4, ANXA11, RRH, ACD, CRB3, UPF3AP2, LRRC63, ARF3, HSPA1L, RP11-571M6.15, CENPVL3, SGK1, TMEM141, RP11-40A7.2, CNFN, ZDHHC5, RNF187, STBD1, ST14, ANXA7, ALOX12B, DCAF12L2, EIF4BP6, PKN1, B4GALNT3,
SPINT1, TINF2, SMKR1, OSGIN2, TLX2, CFAP298, TRADD, ACTR1B, DBNDD2, S100A11, FXYD7, BCAP31, CCDC86, CCDC61, NANOGNBP3, TGFB1, SPAG6, CENPVL1, RP11-141O19.1, BLVRA, ENPEP, SACK1H, EIF2AK1, PPY, KRT3,
TUBBP5, TLX1, ITPK1, RP11-613E4.5, RP11-350E12.4, RP11-1H15.1, CANT1, CD109, DPP4, IFNWP9, IFNWP18, TBC1D3P1, OR5J2, OR7E26P, BARHL2, RAP2CP1, RP11-627D16.2, TCP10L2, TTC9, PLD2, VN1R66P, ACTL7B, SLC2A7, RP11-21C4.5, OR4A43P,
UGT2A3, IGLVIV-65, PPP1R7, NR2C2AP, RP11-572P18.2, DDO, OR2J1, KATNB1, TSPAN9, RP11-575M4.1, RP11-313H3.1, XTBD1P2, SLC39A1, SPATA31A5, RP11-344L21.1, THAP4, RP11-782K4.1, EPOP, B3GALT6, RP11-666A1.7, CYP4F23P, TCP10L3, GPR27, GPR108, GIGYF2,
RP11-146F11.3, AP1M2, DNAJC30, PLA2G4A, KRT8P21, A3GALT2, HIPK4, INPP1, TSPY14P, NAGA, AC004941.5, FLOT1, CH507-254M2.4, SART1, PRR14, CNNM3, F8A1, MADCAM1, TRIM47, TMEM127, RP11-304C16.3, NFKBIL1, IRX2-DT, MDFI, SEPTIN7P3,
TIMM8AP1, HNRNPCP1, DNLZ, RP11-33I11.3, ZNF524, KCNJ5-AS1, C17orf107, GSK3A, DNAJC19P5, ABHD8, TNRC18P2, F7, ADAM23, GNL1, RP3-520B18.1, RPSAP24, SCAF1, FAM90A23, SLC27A2, RP11-184I16.3, NPM2, TMEM25, DAP, MALL, NDUFB4P12,
PRKCSH, PCSK1N, ZNF580, SCAMP5, SPATA31A6, EVA1B, ERICH5, RSPO4, RP11-163E9.2, VAMP8, PLP2, CH17-60O17.4, AC112497.1, PNMA1, GJA1, CCDC92, CICP4, RP11-412B14.2, ILDR1, RP11-536P16.5, EPSTI1, XXCOS-LUCA11.5, SH2D4A, SGPP2, DCTN1,
GTPBP6, IRX3, NUCB1, RP3-522P13.2, AC092106.2, GCG, NRSN2, TBC1D3F, GTF2F1, ACTR3BP5, REXO4, FLOT2, RP11-88E18.1, LRRC37A14P, AC012078.2, SLC7A8, GATA3, ARHGAP1, CDIPT, CTC-830E23.1, AC080002.1, RP11-407N17.3, ELFN1, RP11-39E3.4, SHKBP1,
ESPN, DENND1C, PTCHD3, HCAR1, RFLNA, CHST14, CTXN1, FAM25C, INTS15, COXFA4L2, HIRIP3, ACVR1B, RPL23AP19, CSRP1, ARHGEF18, SEZ6L2, ALG1L9P, FAM107B, REN, PPCDC, PRDM4, ILF2P2, RBMX2P3, METTL18, PPME1
